Organism: Homo sapiens
Source: DISEASES (Jensen lab), knowledge channel; confidence from 1 to 5

Genes annotated directly (1):
- TTR (transthyretin): confidence 4, AmyCo | confidence 5, MedlinePlus

Term: hereditary systemic amyloidosis 1
An amyloidosis that is characterized by a loss of sensation in the extremities, cardiomyopathy, nephropathy, vitreous opacities, and CNS amyloidosis resulting from abnormal deposits of amyloid protein in the body's organs and tissues and has material basis in autosomal dominant inheritance of mutations in the TTR gene.
Identifier: DOID:0050638
Synonyms: amyloidogenic transthyretin amyloidosis; ATTR amyloidosis; ATTRm amyloidosis; Corino de Andrade's disease; familial transthyretin amyloidosis; familial transthyretin cardiac amyloidosis
Parent terms: is a autosomal dominant disease; is a heart disease; is a Familial Amyloid Polyneuropathies
